# Lymphoblast:Fetal Liver

Organism: Homo sapiens
Source: Enrichr library CellMarker Augmented 2021
Set type: marker genes of a cell type
Resource: http://biocc.hrbmu.edu.cn/CellMarker/

Genes (99):
ANTXRLP1, CD2, CD247, CD28, CD3D, CD3E, CD3G, CD40LG, CD5, CD8B, CD96, CTLA4, GPR174, GRAP2, GZMK, GZMM, ICOS, ITK, LCK, LEF1, P2RY10, PRF1, PTPRCAP, SH2D1A, SIRPG,
SIT1, TBX21, TCF7, THEMIS, TIGIT, TRAC, TRAT1, TRAV1-1, TRAV1-2, TRAV10, TRAV12-1, TRAV12-2, TRAV12-3, TRAV13-1, TRAV13-2, TRAV14DV4, TRAV16, TRAV17, TRAV19, TRAV2, TRAV20, TRAV21, TRAV22, TRAV23DV6, TRAV24,
TRAV25, TRAV26-1, TRAV27, TRAV29DV5, TRAV3, TRAV38-2DV8, TRAV4, TRAV41, TRAV5, TRAV6, TRAV8-1, TRAV8-2, TRAV8-3, TRAV8-4, TRAV8-6, TRAV9-2, TRBC1, TRBV10-3, TRBV12-3, TRBV14, TRBV15, TRBV18, TRBV19, TRBV2, TRBV20-1,
TRBV21-1, TRBV23-1, TRBV27, TRBV29-1, TRBV3-1, TRBV30, TRBV4-1, TRBV4-2, TRBV5-1, TRBV5-4, TRBV5-6, TRBV6-1, TRBV6-2, TRBV6-5, TRBV6-6, TRBV7-2, TRBV7-6, TRBV7-8, TRBV7-9, TRBV9, TRDC, TRDV1, UBASH3A, ZAP70
